Gene set: H2AFZ
Species: Homo sapiens
Database: Harmonizome dataset Pathway Commons Protein-Protein Interactions
Description: H2A histone family, member Z. Histones are basic nuclear proteins that are responsible for the nucleosome structure of the chromosomal fiber in eukaryotes. Nucleosomes consist of approximately 146 bp of DNA wrapped around a histone octamer composed of pairs of each of the four core histones (H2A, H2B, H3, and H4). The chromatin fiber is further compacted through the interaction of a linker histone, H1, with the DNA between the nucleosomes to form higher order chromatin structures. This gene encodes a replication-independent member of the histone H2A family that is distinct from other members of the family. Studies in mice have shown that this particular histone is required for embryonic development and indicate that lack of functional histone H2A leads to embryonic lethality. [provided by RefSeq, Jul 2008] (NCBI Entrez Gene Database, 3015)
Link: http://www.ncbi.nlm.nih.gov/gene/3015
Set type: interacting protein
Association: protein-protein associations from low-throughput or high-throughput protein-protein interaction data
Measurement: association by data aggregation

Genes (424):
SUV39H1, MEN1, RPS21, KARS1, RUVBL2, SACS, UBD, SUDS3, GEMIN5, MYO18A, RBFA, KAT5, GABRR1, ACTC1, SQOR, H4C6, SNRPD2, RBBP7, CSMD2, TNPO1, SDF4, OPHN1, KPNA3, TRPM1, CHD1L,
NCOR1, USP48, ACACB, PKM, NOL3, UQCRFS1, RIMS2, TUBA4A, TUFM, MAGEB10, NEDD8, ZC3H7B, PADI2, H2AC4, ACACA, FRMD6, UBC, WIPF1, PML, UBA52, RARG, MED12L, CENPA, DHX58, LMNA,
LGALS1, POLR3A, PPIP5K2, SUZ12, TPH1, PYGO1, USP10, PARP1, RPS2, ELFN1, CNOT4, CKAP4, ABRA, TAF2, RPRD2, TOP2A, AGK, FZD10, CSF1, SUMO1, SRCAP, SIN3B, MEAF6, SIRT1, ABCB1,
PDHA2, UBA1, KLF10, SHE, CAVIN3, UBTF, ZNF354B, HOXB5, IGF2BP2, ARID5B, GSK3B, CROCC, MTRF1, DIP2B, TPP1, RPS16, DDX24, IMMT, TXN, ACTR6, RBBP4, H2BC3, PRDM9, CALCOCO2, PFDN2,
RAG1, EZR, PDLIM4, INCENP, CEP170, EHHADH, SAP30, SBNO2, TRAK1, ALPK3, SYNE1, TBL2, NAIP, MCF2L2, HDAC1, MAGEC1, KIAA0319, H1-1, MAP3K5, H2AC25, BRD10, TCF7, ERP44, NAV3, MORF4L1,
H3C15, SGO2, ASH2L, CENPV, DIRAS2, MRPL14, SIPA1L3, MAPK14, YAF2, ZNF703, TRABD2A, DDX51, H2AC19, ZNF106, HK1, HNRNPC, DYNC1LI1, XKRX, RBFOX2, AHNAK2, MIB1, SUMO3, MYO1D, TCF7L2, PALD1,
RRP1B, CPSF2, MAX, MAGI1, QPCTL, KMT2A, LOX, TNS2, NOMO2, DYNLRB1, ZNF541, TRNT1, EHMT1, CEP55, TRAP1, PYGL, LEF1, EPC1, DENND6B, RAD50, ABCA9, EHMT2, MAPKAPK3, CFAP91, MAST4,
CDV3, FRMPD4, DUSP15, SDHA, NPC1L1, CLSTN1, LCN12, CLEC11A, NPTX2, RB1, MUC3A, POP4, FAM117B, OGFOD1, PRMT5, PTBP1, BRWD1, RPS27L, ARID4B, CDC42EP1, NCAPD3, MAP1A, RFX7, PLEKHH1, CBFB,
LUZP1, RBM39, AHNAK, EP400, ATP5PO, FOXC2, SAP18, JUN, NCAPH, IL1B, GFPT1, NPR1, SETX, SERPINH1, CNTN5, ZBTB18, ZNF586, NPM1, TNFRSF18, TAF1, PDS5B, BPTF, FH, MIDEAS, ARG1,
SAMD9L, HIRA, KMT5A, FOSL2, AP4B1, YEATS4, ZFHX3, RUNX1, GPR158, HSD17B4, EXOSC1, FZR1, C4A, CTCF, HADHB, PRR11, RUVBL1, SPATA31H1, PITX2, DNAJB12, RRP8, BICRA, ZBTB40, USP36, ARFGAP1,
AIFM2, CDK5RAP2, MFHAS1, ADAMTS20, SET, ATP5F1C, DNMT1, WWOX, ZZEF1, ETV6, ING3, LGALS7B, ACAA2, SNRPF, PGD, PLA2G4A, TMPRSS11A, MCM4, BCL9L, FAF2, SMYD4, DDX47, BCL9, ACTL6A, MAP3K7,
RUNX2, CTNNB1, LBX2, PSMD9, ABCA1, DENND3, PARP2, DNMT3B, KALRN, CYBA, CCM2L, INSM1, WDR77, MRTFA, SNX19, PSMC1, CNOT11, XRCC5, ETV3, SAP30BP, BUB1, DPM1, GTF3C4, OTUD4, ERBIN,
KANK2, ST6GALNAC6, FASTKD1, TUBB6, DMAP1, RPA3, KPNA1, CACNA1G, NCAPH2, MAP7D1, CCND1, PLOD2, KDM6B, CFL1, SIN3A, PSMA3, CDK4, KIF12, HCFC2, PRG4, ZNF740, RRM1, ANLN, MAPK11, PHF6,
EED, ASB16, TUBB3, RPL26L1, SLC25A10, SMC6, POLG, CALD1, FANCM, TEX2, ADNP, PHF20, FN1, HDAC2, MAP3K1, BAZ2A, H2BC14, LRP1B, PPA2, ITGAL, SHANK2, CDC26, NUP98, PRKAR1B, XRCC6,
NCOR2, ZBTB1, SAP30L, TDG, MCTP2, PSMD2, SMTN, OBSCN, RPP30, COPRS, MRGBP, PYGO2, CTR9, CCNB1, SEC11C, IL16, ASB9, NFIL3, MATN4, INO80C, HSPB1, KIF20B, CHAF1B, PCBP2, NCAPG2,
H2BC12, SH3RF1, LIMS1, RBBP5, KMT2D, AGPAT1, MYC, SMARCA5, PRRC2A, RAB11FIP5, CDK1, ATM, RALGAPA1, ZC3H18, SUCLG1, FERMT3, DACT1, PAN2, KCNG3, SAP130, H3-3A, ATP6V1D, RBM10, ZNHIT1, VPS72,
TNR, SMC2, TRRAP, XYLT1, WDFY3, TCF7L1, EZH2, SUCLG2, H4C7, CYP2U1, CTBP1, MUC5AC, NRDC, PPP2R3B, TENM2, H3C2, FLNA, PREX2, BAHCC1, AJAP1, HOXA10, DNAH8, H2AX, TMEM131L
